# steroid receptor RNA activator RNA binding

Organism: Macaca mulatta
Source: Gene Ontology annotations
Aspect: molecular function
Evidence codes: IEA electronic annotation

Binding to a steroid receptor RNA activator RNA (SRA). SRA enhances steroid hormone receptor transcriptional activity as an RNA transcript by an indirect mechanism that does not involve SRA-steroid receptor binding.

Genes annotated directly (1):
- PUS1 (pseudouridine synthase 1): enables, IEA

Identifier: GO:0002153
Synonyms: SRA binding
Parent terms: is a single-stranded RNA binding
